Set: outer acrosomal membrane
Species: Homo sapiens
Database: Harmonizome dataset COMPARTMENTS Text-mining Protein Localization Evidence Scores
Description: The acrosomal membrane region that underlies the plasma membrane of the sperm. This membrane fuses with the sperm plasma membrane as part of the acrosome reaction. (Gene Ontology, GO_0002081)
Set type: cellular component
Association: protein-cellular component associations from automated text-mining of biomedical literature
Measurement: association by text-mining

Genes (55):
ACR, ACRV1, ZPBP, ZAN, PSMD8, C4BPA, MSH6, SPINK2, C4B, SPACA1, INPP5J, PLCB1, RAB3A, SYT6, VEZT, ADCY2, EXT2, GNAZ, ABCB9, ZP2, PLA2G1B, ANXA11, CYP51A1, CBR1, STX1B,
CPLX2, GOPC, GRIK4, PAEP, ARSA, CALM2, CALM3, CALM1, DSE, EXT1, VAPA, P4HTM, UBA1, ESPN, HSPA1B, GRIK1, SPAM1, UNC13B, STX3, NAPA, HSPA1A, STXBP1, MYO7A, VAMP3, PYY,
GPR162, CAPN2, ITPR3, CD46, SNAP23
